Disease: hypomyelinating leukodystrophy 21
Species: Saccharomyces cerevisiae S288C
Database: Alliance of Genome Resources disease annotations
Description: A hypomyelinating leukodystrophy characterized by global developmental delay apparent from infancy with loss of motor, speech, and cognitive milestones in the first decades of life that has material basis in homozygous mutation in the POLR3K gene on chromosome 16p13.
Identifier: DOID:0070407
Synonyms: HLD21
Parent terms: is a autosomal recessive disease; is a hypomyelinating leukodystrophy
Evidence codes: IEA electronic annotation

Associated genes (1):
- RPC11 (DNA-directed RNA polymerase III core subunit RPC11): implicated via orthology, IEA based on POLR3K (Hsa)
